GO term: ventricular system development
Species: Sus scrofa
Database: Gene Ontology annotations
Description: The process whose specific outcome is the progression of the brain ventricular system over time, from its formation to the mature structure. The brain ventricular system consists of four communicating cavities within the brain that are continuous with the central canal of the spinal cord. These cavities include two lateral ventricles, the third ventricle and the fourth ventricle. Cerebrospinal fluid fills the ventricles and is produced by the choroid plexus.
Identifier: GO:0021591
Parent terms: is a system development; is a animal gross anatomical part developmental process; part of brain development
Child terms with annotated genes: lateral ventricle development (3); third ventricle development (1)
Aspect: biological process
Evidence codes: IEA electronic annotation

Genes annotated directly (2):
- CENPF (centromere protein F): involved in, IEA
- RAPGEF2 (Rap guanine nucleotide exchange factor 2): involved in, IEA

Further genes annotated to more specific terms (4):
C5H12orf57 NUMBL AQP1 NUMB
